pronephros morphogenesis (GO:0072114)
Danio rerio, FishEnrichr library GO Biological Process GeneRIF

Set type: genes linked to the term through PubMed papers that mention both

Genes (15):
- epcam (epithelial cell adhesion molecule)
- etv5a (ETS variant transcription factor 5a)
- elovl7b (ELOVL fatty acid elongase 7b)
- wt1a (WT1 transcription factor a)
- tbx2a (T-box transcription factor 2a)
- jag2b (jagged canonical Notch ligand 2b)
- etv4 (ETS variant transcription factor 4)
- notch1a (notch receptor 1a)
- wnt8a (wingless-type MMTV integration site family, member 8a)
- tbx2b (T-box transcription factor 2b)
- ahi1 (Abelson helper integration site 1)
- vegfc (vascular endothelial growth factor c)
- brca2 (BRCA2 DNA repair associated)
- vhl (von Hippel-Lindau tumor suppressor)
- jag1b (jagged canonical Notch ligand 1b)
